Support cells, Hair
Danio rerio, singleCellBase

Papers: scRNA-Seq reveals distinct stem cell populations that drive hair cell regeneration after loss of Fgf and Notch signaling
Tissue: Hair

Markers, PMID 30681411 (2):
si:ch73-261i21.5 wnt11
